InterPro Predicted Protein Domain Annotations
Organism: Homo sapiens
Source: Harmonizome
Protein domains predicted for gene products based on sequence similarity to known domain signatures

EB3, vertebrate: MAPRE3
Cysteinyl leukotriene receptor 2: CYSLTR2
GTPase HflX: GTPBP6
Probable C-mannosyltransferase DPY19L2: DPY19L2
Anion exchange protein 2: SLC4A2
Protein of unknown function DUF4588: HAPSTR1
Somatostatin receptor 5: SSTR5
Calmodulin-lysine N-methyltransferase: CAMKMT
Toprim domain: TOP2A, TOP2B, TOP3A, TOP3B
Beta-defensin 126: DEFB126
Peptidase S1A, HAT/DESC1: TMPRSS11A, TMPRSS11B, TMPRSS11D, TMPRSS11E, TMPRSS11F
NOG, C-terminal: GTPBP4
Peptidase A22A, presenilin: PSEN1, PSEN2
Period circadian protein 3: PER3
Protein of unknown function DUF4586: CFAP96
Frizzled-5: FZD5
Myocardin: MYOCD
GTF2I-like repeat: GTF2I, GTF2IRD1, GTF2IRD2, GTF2IRD2B
Leukotriene A4 hydrolase: LTA4H
Protein of unknown function DUF1624: HGSNAT
SNF5/SMARCB1/INI1: SMARCB1
P2Y purinoceptor 10, predicted: P2RY10
Proline-rich acidic protein 1: PRAP1
Progressive ankylosis: ANKH
Protein of unknown function DUF2723: TMEM260
Protein of unknown function DUF4617: RESF1
Pro-opiomelanocortin/corticotropin, ACTH: POMC
5'-3' exoribonuclease 2/3: XRN2
Domain of unknown function DUF4592: KIAA1210, CRACD, CRACDL
Protein of unknown function DUF1445: DGLUCY
